SC-247 (CCNE1)
Homo sapiens, Harmonizome dataset NURSA Protein Complexes

Set type: protein complex
Association: protein-protein complex associations by identification of protein in complex recovered using IP-MS
Measurement: protein complex by immuno-precipitation followed by mass spectrometry

Genes (41):
ALPK2, ANAPC7, ARAP2, B3GLCT, C8orf48, CDK9, CDYL, DCD, DCUN1D4, DNAJB11, EEF1A1, EHMT1, EHMT2, FADD, FLACC1, GAPVD1, HNRNPU, HSPA2, HSPA5, HSPA6, HSPB1, ITGA6, LRRC7, MKI67, MMP8,
MUC16, NPM1, NUCLEOLIN, PKDREJ, RPL11, STAT3, TOP2A, TRMT1, TUBA1C, TUBA3E, TUBB, TUBB4B, TUBB6, UBQLN1, UBQLN4, ZNF484
